# Osteogenesis imperfecta type 5

Organism: Homo sapiens
Source: Orphanet rare diseases and associated genes

A moderate form of osteogenesis imperfecta characterized by increased bone fragility and low bone mass that clinically manifests with susceptibility to bone fractures of variable severity, metaphyseal changes at birth, short stature, dislocation of the radial head, mineralized interosseous membranes, hyperplasic callus (occurring more often during periods of more rapid growth), white sclera and absence of dentinogenesis imperfecta.

Associated genes (1):
- IFITM5 (interferon induced transmembrane protein 5): disease-causing germline mutation(s), PMID:22863190 PMID:22863195 PMID:25046257

Identifier: ORPHA:216828
Parent terms: is a Osteogenesis imperfecta
